Organism: Homo sapiens
Source: Gene Ontology annotations (part 10 of 12)
Aspect: cellular component
Further genes annotated only to more specific terms: 1052
Evidence codes: EXP inferred from experiment; HDA high-throughput direct assay; IBA biological aspect of ancestor; IC inferred by curator; IDA direct assay; IEA electronic annotation; IGI genetic interaction; IMP mutant phenotype; IPI physical interaction; ISO sequence orthology; ISS sequence or structural similarity; NAS non-traceable author statement; TAS traceable author statement

Genes annotated directly, continued:
- PTK6: located in, IDA PMID:10913193; IEA
- RRM2B: located in, IDA PMID:11719458; IDA PMID:12615712; IEA
- TIMP3: located in, HDA (part of sperm) PMID:21630459
- WEE2: is active in, IBA | located in, EXP PMID:11029659; EXP PMID:29606300; IEA
- CAMKMT: located in, EXP PMID:23285036; IEA
- ANG (angiogenin): is active in, IDA PMID:23047679; IDA PMID:23843625 | located in, IDA PMID:10649442; EXP PMID:12051708; IDA PMID:15735021; IDA PMID:25372031; 3 more
- IDH3B: located in, HDA (part of sperm) PMID:21630459
- DCAF12: located in, EXP PMID:34065512; IEA
- CNOT6L: is active in, IBA | located in, IDA PMID:21233283; IEA
- LIG1 (DNA ligase 1): is active in, IBA | located in, TAS PMID:8696349; IEA
- EIF4ENIF1 (eukaryotic translation initiation factor 4E nuclear import factor 1): is active in, IBA | located in, TAS PMID:10856257; EXP PMID:22090346; IDA PMID:28216671; IEA
- MCM4: is active in, IBA | located in, IDA PMID:22474384; NAS PMID:8265339; IEA
- POLD1: located in, EXP PMID:11595739; IDA PMID:16762037; EXP PMID:20227374; EXP PMID:22801543; 1 more
- ACTR8: located in, IDA PMID:18026119; HDA (part of sperm) PMID:21630459; IEA
- UIMC1: located in, IDA PMID:12080054; IDA PMID:17525340; IDA PMID:17525341; IDA PMID:17525342; 3 more
- SMARCA1: is active in, IBA | located in, IDA PMID:14609955; NAS PMID:14609955; EXP PMID:28801535; EXP PMID:39413208; 1 more
- RPS6: located in, HDA (part of sperm) PMID:21630459; IDA PMID:2334893
- XRCC6: located in, TAS PMID:10508516; EXP PMID:15023334; EXP PMID:22442688; EXP PMID:35545041; 1 more
- SPRY2: located in, ISS (part of cardiocyte); IEA
- SUMO1: is active in, IBA | located in, HDA PMID:16791210; IDA PMID:17081985; IDA PMID:24651376; TAS PMID:8806687; 3 more
- DR1: located in, NAS PMID:11461703; IEA
- NAP1L4: is active in, IBA | located in, EXP PMID:10764593; IDA PMID:9325046; IEA
- RAD51AP1: located in, IDA PMID:26323318; IC PMID:9396801; TAS PMID:9396801; IEA
- FUS (FUS DNA/RNA binding protein): is active in, IBA | located in, IDA PMID:16365397; EXP PMID:19251627; EXP PMID:19251628; EXP PMID:24204307; 5 more | part of, IDA PMID:21909421
- SYNE1: located in, HDA (part of sperm) PMID:21630459; IEA
- CDC25C: is active in, IBA | located in, IDA PMID:14968113; EXP PMID:8119945; IEA
- ATOX1: is active in, ISS | located in, IEA
- PA2G4: located in, IDA PMID:15073182; TAS PMID:7556453
- QTMAN: is active in, IBA | located in, IDA PMID:37992713; IEA
- ZNF425: is active in, IBA | located in, IDA PMID:21266108; IEA
- THRB (thyroid hormone receptor beta): is active in, IBA | located in, TAS PMID:1618799; IEA
- PEX14: located in, NAS PMID:11863372
- NR0B2: is active in, IBA | located in, IDA PMID:14752053; IDA PMID:16709599; IDA PMID:28797635; IEA
- SINHCAF: located in, NAS PMID:28554894; ISS; IEA
- VIRMA (vir like m6A methyltransferase associated): located in, NAS PMID:29507755; IEA
- MLXIP (MLX interacting protein): is active in, IBA | located in, NAS PMID:11073985; EXP PMID:12446771; EXP PMID:16782875; IEA
- H2AC14: is active in, IBA | located in, IDA PMID:16319397; IDA PMID:16457589; IEA
- EXOSC7: located in, IDA PMID:20531386; IEA
- FYB1: located in, TAS PMID:9207119; IEA
- H2AC21: is active in, IBA | located in, HDA (part of sperm) PMID:21630459; IEA
- NFE2L1: is active in, IBA | located in, EXP PMID:16687406; NAS PMID:20102225; EXP PMID:20932482; NAS PMID:23661758; 5 more
- ZNF224: is active in, IBA | located in, IDA PMID:20587513; IDA PMID:23665872; IEA
- ERCC1: is active in, IEA | located in, EXP PMID:24036546; IEA
- TFAP4: is active in, IBA | located in, IDA PMID:11171123; IDA PMID:12663744; IDA PMID:19505873; IDA PMID:7933101; 2 more
- PRPF6: located in, IDA PMID:16414017; IDA PMID:28781166; NAS PMID:30975767
- H2AC7 (H2A clustered histone 7): is active in, IBA | located in, IDA PMID:16319397; IDA PMID:16457589; HDA (part of sperm) PMID:21630459; IEA
- HSPA1A: is active in, IBA | located in, IDA PMID:10205060; IDA (existence overlaps erythrocyte differentiation) PMID:17167422; EXP PMID:27137183; IEA
- FOXA2: is active in, IBA | located in, IDA PMID:20160041; IDA (part of dopaminergic neuron) PMID:24399192; IDA PMID:9931457; IEA
- CWC22: located in, EXP PMID:11991638; EXP PMID:28502770; EXP PMID:29301961; IDA PMID:29360106; 1 more
- ATRIP (ATR interacting protein): located in, NAS PMID:11721054; IEA
- DUX4 (double homeobox 4): is active in, IBA | located in, EXP PMID:15709750; IDA PMID:17984056; EXP PMID:21060811; IDA PMID:26816005; 5 more
- RCHY1: is active in, IBA | located in, EXP PMID:16914734; EXP PMID:18006823; IDA PMID:19483087; IEA | part of, IDA PMID:25848801
- ISL1: is active in, IBA | located in, NAS PMID:7907017; ISS; IEA
- SDE2: located in, IDA PMID:27906959; IDA PMID:34365507; IEA
- ANXA1: is active in, IBA | located in, IDA PMID:10772777; EXP PMID:19625660; IDA PMID:22056994; IEA
- BATF2 (basic leucine zipper ATF-like transcription factor 2): is active in, IBA | located in, NAS PMID:23661758; IEA
- CAMK1D: located in, IDA PMID:16324104; IEA
- E2F5: located in, NAS PMID:23842645; IEA
- TRIM39: located in, IDA PMID:23213251; IEA
- UBE2O: located in, IDA PMID:24703950; IEA
- EZHIP: is active in, IBA | located in, IDA PMID:29909548; IDA PMID:30923826; EXP PMID:31086175; IEA
- GTF3C4: located in, IDA PMID:17409385; IEA
- APTX: is active in, IBA | located in, NAS PMID:33087283
- GPN3: located in, IDA PMID:25241168; EXP PMID:29029378; IEA
- RRP1B: is active in, IBA | located in, HDA PMID:16780588; IEA
- ZBTB1: located in, IDA PMID:21706167; IEA
- PIM1 (Pim-1 proto-oncogene, serine/threonine kinase): located in, IDA PMID:16186805; IDA (part of cardiac muscle cell) PMID:21474815; IEA
- LAS1L (LAS1 like ribosome biogenesis factor): is active in, IBA | located in, IDA PMID:35355014
- DHX33: located in, IDA PMID:23871209; IEA
- RNF168: is active in, IBA | located in, IDA PMID:19203578; IDA PMID:19203579; EXP PMID:19500350; IEA
- CCIN: located in, HDA (part of sperm) PMID:21630459
- ZBTB35: located in, IDA PMID:17306895; IDA PMID:23404503; IEA
- POLR3B: located in, EXP PMID:33335104; EXP PMID:33417887; NAS PMID:33558764; IEA
- NR2E3: is active in, IBA | located in, TAS PMID:10220376; IEA
- RBM6: is active in, IBA | located in, TAS PMID:10352938; IEA
- POLR3G: located in, IDA PMID:20154270; EXP PMID:21898682; EXP PMID:33335104; NAS PMID:33558764; 1 more
- AXIN1: is active in, IBA | located in, IDA PMID:12072559; EXP PMID:17210684; IDA PMID:21383061; IEA
- SAFB: is active in, IBA | located in, TAS PMID:1324173; EXP PMID:19674106; IDA PMID:22693546; IEA
- MECP2: is active in, IBA | located in, IDA; TAS PMID:10773092; IDA PMID:11441023; IDA PMID:21782149; 1 more
- MED23: located in, IDA PMID:24882805; IEA
- THRA: is active in, IBA | located in, IDA PMID:19158403; IDA PMID:8710870; ISS; IEA
- CASC3: located in, EXP PMID:12080473; EXP PMID:28502770; IDA PMID:29301961; IEA
- GTF2B: is active in, IBA | located in, IDA PMID:10619841; IDA PMID:12931194; IDA PMID:9841876; IEA
- NEDD9: located in, IDA PMID:29899023; TAS PMID:8668148; EXP PMID:9584194; IEA
- STK38: located in, IDA PMID:12493777; EXP PMID:15197186; EXP PMID:18362890; IDA PMID:7761441; 1 more
- SPAG6: located in, HDA (part of sperm) PMID:21630459
- REL (REL proto-oncogene, NF-kB subunit): is active in, IBA | located in, IEA | part of, IMP PMID:22065573
- CIMIP2A (ciliary microtubule inner protein 2A): located in, HDA (part of sperm) PMID:21630459
- RAD17: is active in, IBA | located in, EXP PMID:10593953; EXP PMID:11799063; EXP PMID:12400013; TAS PMID:9660800; 1 more
- HSF1: is active in, IBA | located in, IDA PMID:10413683; IDA PMID:10747973; EXP PMID:11447121; EXP PMID:11514557; 15 more
- PSMB10: is active in, IBA | located in, NAS PMID:33019542; IEA
- NIT1: located in, HDA (part of sperm) PMID:21630459
- MSX1 (msh homeobox 1): is active in, IBA | located in, IDA PMID:15705871; ISS; IEA
- NME2: located in, EXP PMID:16442775; HDA (part of sperm) PMID:21630459; IEA
- ESCO1: is active in, IBA | located in, EXP PMID:14576321; EXP PMID:15958495; IEA
- INIP: located in, IDA PMID:19605351; IDA PMID:19683501; IEA
- SH3BGRL3: located in, EXP PMID:11444877; IEA
- CELF6 (CUGBP Elav-like family member 6): is active in, IBA | located in, NAS PMID:14761971; IEA
- DCTN4 (dynactin subunit 4): located in, TAS PMID:10671518
- MAPK9: is active in, IBA | located in, EXP PMID:19675674; IEA
- ZBTB49: located in, IDA PMID:25245946; IEA
- DTNB: located in, IDA PMID:27223470; IEA
- ETS2: is active in, IBA | located in, HDA PMID:16780588; IEA
- RB1CC1 (RB1 inducible coiled-coil 1): located in, EXP PMID:11850849; IEA
- QKI: is active in, IDA PMID:37379838; IBA | located in, IEA | part of, IEA
- CILK1 (ciliogenesis associated kinase 1): is active in, IBA | located in, EXP PMID:12103360; IDA PMID:19185282; ISS; IEA
- YEATS4: is active in, IBA | located in, EXP PMID:10913114; IDA PMID:18445686; IEA
- KDM3A: located in, IDA PMID:16603237; IEA
- DOCK10 (dedicator of cytokinesis 10): located in, IDA PMID:18499258; IEA
- C9orf72: located in, EXP PMID:21944779; IDA PMID:24549040; EXP PMID:26174152; IDA PMID:26174152; 2 more
- ARL6IP4: located in, TAS PMID:10708573
- ANKRD17: located in, EXP PMID:17276651; IDA PMID:19150984; IDA PMID:22328336; IEA
- KRT15 (keratin 15): located in, HDA (part of sperm) PMID:21630459
- RFWD3: is active in, IBA | located in, IDA PMID:20173098; EXP PMID:21504906; EXP PMID:21558276; EXP PMID:28575657; 2 more
- PPP1R16B (protein phosphatase 1 regulatory subunit 16B): located in, IDA PMID:12055102; IDA PMID:18586956; IEA
- PIMREG: located in, EXP PMID:16491119; EXP PMID:19383357; IEA
- HDAC4: located in, IDA PMID:10869435; IDA PMID:19281832; IDA (part of placental epithelial cell) PMID:23867755; IDA (part of muscle tissue) PMID:26019235; 1 more
- DUSP11: located in, TAS PMID:9685386; IEA
- TBX2: is active in, IBA | located in, IDA (part of cardiac mesenchymal cell; part of cardiac muscle myoblast; part of smooth muscle cell; part of coronary artery) PMID:15042700; IDA PMID:22844464; IDA PMID:29726930; IEA
- MT-RNR2: located in, IDA PMID:20542501; IEA
- TCF21: is active in, IBA | located in, IDA PMID:12493738; IEA
- IP6K2: is active in, IBA | located in, IDA PMID:11502751; IEA
- RPS6KB1: located in, IDA PMID:19085255; IEA
- SMARCA4: is active in, IBA; ISS (part of brown adipocyte) PMID:34910916 | located in, IDA PMID:11726552; IDA PMID:20418909; IDA PMID:22368283; IDA PMID:25593309; 2 more
- PIN4: is active in, IBA | located in, IDA PMID:12144781
- CTNNB1: is active in, IBA | located in, IDA PMID:10980594; IDA PMID:16858403; IDA PMID:18193033; IDA PMID:18756595; 14 more | part of, IDA PMID:15040835
- ENO1: located in, IC PMID:10082554; IC PMID:2005901; HDA (part of sperm) PMID:21630459; IEA
- CLSTN1: located in, EXP PMID:17332754; IEA
- VRK2 (VRK serine/threonine kinase 2): is active in, IBA | located in, IDA PMID:16704422; IEA
- CARD8: is active in, IBA | located in, IDA PMID:11551959; EXP PMID:15030775; EXP PMID:33154409; IEA
- TRMT61A: is active in, IBA | located in, NAS PMID:16043508; ISS; IEA
- TP53: is active in, IDA PMID:36108750; IBA | located in, IDA PMID:14744935; IDA PMID:14963330; EXP PMID:15340061; IDA PMID:15340061; 22 more
- ATAD2B (ATPase family AAA domain containing 2B): is active in, IBA | located in, IDA PMID:24561620; IDA PMID:25593309; IEA
- EP400P1: located in, IDA PMID:36328277; IEA
- STRA8: is active in, IBA | located in, IDA (part of testis) PMID:22899867; ISS; IEA
- CELF1: is active in, IBA | located in, NAS PMID:10893231; IDA PMID:11158314; IDA (part of enterocyte) PMID:26366374; TAS PMID:8948631; 1 more
- CELF3: is active in, IBA | located in, IDA PMID:17725984; IEA
- TUT4 (terminal uridylyl transferase 4): located in, EXP PMID:16643855; IEA
- FEN1: is active in, IBA | located in, IDA PMID:12427278; IDA PMID:18995831; IDA PMID:7961795; IEA
- TRIM52: located in, IDA PMID:27667714; IDA PMID:28073078; IEA
- RPL27: located in, HDA (part of sperm) PMID:21630459
- PHB1: located in, EXP PMID:14500729; TAS PMID:16130169; IDA PMID:16964284; IDA PMID:20959514; 3 more
- ZC4H2 (zinc finger C4H2-type containing): is active in, IBA | located in, IDA PMID:23623388; IDA PMID:26056227; IEA
- PDIA3: located in, HDA (part of sperm) PMID:21630459
- GATA2: is active in, IBA | located in, IDA (part of endothelial cell of umbilical vein) PMID:27780851; IEA
- BIRC3 (baculoviral IAP repeat containing 3): is active in, IBA | located in, IDA PMID:15665297; IDA PMID:16123224; IEA
- SPATA4: located in, EXP PMID:15158438; IEA
- VPS4A: located in, IDA (existence overlaps mitotic interphase; existence overlaps mitotic prophase; existence overlaps metaphase) PMID:20616062
- COPS2: located in, EXP PMID:10207062; IDA PMID:24421388; IEA
- TNRC18: is active in, IDA PMID:37938770 | located in, IEA
- STRIP1: located in, IDA PMID:15302935
- ZFP36L1: located in, IDA PMID:12198173; IDA PMID:21832157; IEA
- SNRPD3: located in, EXP PMID:11574479; EXP PMID:11991638; NAS PMID:21113136; EXP PMID:26912367; 6 more
- HDAC6: located in, IDA PMID:24882211; IDA PMID:26080397; EXP PMID:30770470; IDA PMID:39567688; 2 more
- BAP1: located in, IDA PMID:18757409; IDA PMID:19188440; IDA PMID:19815555; IDA PMID:24703950; 6 more
- DVL2: located in, EXP PMID:25805136; ISS; IEA
- FBXL5: located in, EXP PMID:24157836; IEA
- GAPDHS: located in, HDA (part of sperm) PMID:21630459
- SNU13: located in, EXP PMID:26912367; IDA PMID:28781166; NAS PMID:30975767; EXP PMID:34516797; 1 more
- FAT1: located in, IDA PMID:15922730; IEA
- TLE2: is active in, IBA | located in, TAS PMID:1303260; IEA
- H2BW1: is active in, IBA | located in, IDA PMID:15475252; IDA PMID:16449661; IEA
- AKAP4: located in, HDA (part of sperm) PMID:21630459
- TSLIG1: is active in, IDA PMID:25378478 | located in, NAS PMID:21311021; IEA
- BRF2: is active in, IBA | located in, NAS PMID:28743884; IEA
- EGLN1: is active in, IBA | located in, EXP PMID:12615973; EXP PMID:19339211; EXP PMID:19631610; IEA
- TDRD9: is active in, IBA | located in, IDA PMID:28536242; ISS; IEA
- KAT2A: located in, IDA PMID:11564863; IDA PMID:25593309; IDA PMID:27796307; IDA PMID:29211711; 1 more
- PRMT7: located in, IDA PMID:15494416; IEA
- INCA1: located in, IDA PMID:15159402; IDA PMID:18756329; IEA
- UBE2Z: is active in, IBA | located in, IDA PMID:17464193; IEA
- CASC11: is active in, IDA PMID:31361039
- CBLL1: located in, NAS PMID:29507755; IEA
- EMSY: located in, EXP PMID:14651845; IEA
- GFI1: located in, EXP PMID:11060035; IDA PMID:12874834; EXP PMID:18805794; IDA PMID:20547752; 2 more
- PRCC: is active in, IBA | located in, IDA PMID:11717438; IEA
- IKBKG: is active in, IBA | located in, IDA PMID:14651848; IEA
- H2BC3: is active in, IBA | located in, IDA PMID:16319397; HDA (part of sperm) PMID:21630459; IDA PMID:22720776; IEA
- DUSP9 (dual specificity phosphatase 9): located in, TAS PMID:9030581
- DMRT1: is active in, IBA | located in, IDA (part of spermatogonium; part of Sertoli cell) PMID:22899867; IEA; ISS
- MED11: located in, IDA PMID:24882805; IEA
- PSMA2: is active in, IDA PMID:34711951 | located in, EXP PMID:12181345; HDA (part of sperm) PMID:21630459; NAS PMID:32134919; NAS PMID:33019542; 2 more
- DNAJC9: is active in, IBA | located in, IDA PMID:17182002; HDA (part of sperm) PMID:21630459; IEA
- JRKL: is active in, IBA | located in, TAS PMID:9240447; IEA
- CHMP4A: located in, IDA (part of neuron) PMID:21975012
- PIDD1: located in, EXP PMID:16360037; IDA PMID:17159900; IMP PMID:21726810; IEA
- MANF: located in, HDA (part of sperm) PMID:21630459
- NFE2L3: is active in, IBA | located in, NAS PMID:20102225; NAS PMID:23661758; IEA
- MED26: located in, IDA PMID:24882805; IEA
- KIF22: located in, TAS PMID:8599929; IEA
- PBRM1: located in, NAS PMID:22952240; IDA PMID:25593309; NAS PMID:26601204; IEA
- ZC3H14: is active in, IDA PMID:27563065; IBA | located in, IDA PMID:19303045; IDA PMID:28793261
- DHCR24: located in, IDA PMID:15577914
- CTBP2: is active in, IBA | located in, IDA PMID:16702210; ISS; IEA
- PALB2: located in, EXP PMID:16793542; NAS PMID:19369211; EXP PMID:26833090; EXP PMID:28319063; 1 more
- RAE1: located in, TAS PMID:9370289; IEA
- RFPL1: located in, EXP PMID:20725088; IEA
- KLF10: is active in, IBA | located in, TAS PMID:9748269; ISS; IEA
- CBFA2T2: is active in, IBA | located in, IDA PMID:19026687; IEA
- RPL10: located in, IDA PMID:10508860
- IDH3A: located in, HDA (part of sperm) PMID:21630459
- UBA7: located in, EXP PMID:29743376; IEA
- DDX56: is active in, IDA PMID:31340999
- SAMHD1: is active in, IBA | located in, IDA; IDA PMID:19525956; EXP PMID:23092512; EXP PMID:23858451; 4 more
- MIDN: is active in, IBA | located in, IDA PMID:24187134; IDA PMID:37616343; IEA
- LIN28A: is active in, IBA | located in, IDA PMID:17617744
- MARCHF7: is active in, IBA | located in, IDA PMID:29295817; ISS; IEA
- JUN: is active in, IC PMID:16327802 | located in, IDA PMID:12370307; NAS PMID:20102225; IDA PMID:21113145; NAS PMID:23661758; 2 more
- CHUK: located in, EXP PMID:12789342; IEA
- SRSF7: located in, TAS PMID:8013463; IEA
- AKAP8: is active in, IDA (part of granulosa cell) PMID:29397057; IBA | located in, EXP PMID:19277197; EXP PMID:26683827; TAS PMID:9473338; IEA
- AMBRA1: is active in, IDA PMID:32616651; IEA | located in, IEA
- MYD88: located in, EXP PMID:21057262; IDA PMID:22155231; IEA
- FUBP3 (far upstream element binding protein 3): is active in, IBA | located in, IDA (part of kidney; part of prostate gland; part of urothelium; part of podocyte; part of glomerular capillary endothelial cell) PMID:19087307; NAS PMID:8940189; IEA
- PTPRN: located in, IDA PMID:15596545; IEA
- SLC25A10: located in, HDA (part of sperm) PMID:21630459
- PPARG: is active in, IDA PMID:16271724; IDA (part of smooth muscle cell of the pulmonary artery) PMID:18382765; ISS; ISS (part of white adipocyte); 1 more | located in, EXP PMID:17101779; EXP PMID:23525231; IDA PMID:9568716; IEA; 1 more
- EPM2A: located in, EXP PMID:11883934; EXP PMID:14722920; EXP PMID:18617530; IDA PMID:18617530; 2 more
- PRKCB: located in, IDA PMID:20228790; IEA
- PSMB1: is active in, IDA PMID:34711951; IBA | located in, EXP PMID:12181345; HDA (part of sperm) PMID:21630459; NAS PMID:32134919; NAS PMID:33019542; 2 more
- DYNLL2: located in, HDA (part of sperm) PMID:21630459
- SORBS2: located in, NAS PMID:9211900; TAS PMID:9211900
- CENPX: located in, EXP PMID:19620631; EXP PMID:24522885; NAS PMID:36085283; IEA
- SMAD5: located in, TAS PMID:19018011; EXP PMID:28675158; EXP PMID:9442019; NAS PMID:9759503; 2 more
- HOXA9: is active in, IBA | located in, IDA; EXP PMID:15657436; IEA
- SKI: is active in, IBA | located in, IDA PMID:10049357; IDA PMID:17054724; IDA PMID:17510063; IEA
- AKAP17A: located in, IDA PMID:19840947
- NANOS2: located in, IDA (part of spermatocyte; part of spermatogonium; part of spermatid) PMID:22899867
- TP53RK: is active in, IBA | located in, IDA PMID:11546806; IDA PMID:27903914; IDA PMID:28805828; IEA
- EXOSC8: located in, IDA PMID:17545563; IDA PMID:20531386; IEA
- BAZ2B: is active in, IBA | located in, IDA PMID:25593309; IEA
- PSMD14: is active in, IBA | located in, HDA (part of sperm) PMID:21630459
- KRT14: located in, IDA PMID:11724817; HDA (part of sperm) PMID:21630459; IEA
- CENPQ (centromere protein Q): is active in, IBA | located in, NAS PMID:36085283; IEA
- RBPMS: located in, IDA PMID:17099224; IDA PMID:24860013; IEA
- USP7: is active in, IBA | located in, IDA PMID:11279055; IDA PMID:12093161; HDA PMID:16791210; IDA PMID:16964248; 9 more
- EGFR: located in, IDA PMID:12828935; IDA PMID:17115032; EXP PMID:17909029; IDA PMID:20551055; 2 more
- HIF1AN: colocalizes with, IDA PMID:18299578 | located in, IEA
- KRT16: located in, HDA (part of sperm) PMID:21630459
- C2CD2: located in, HDA PMID:16780588
- DPCD: located in, HDA (part of sperm) PMID:21630459
- HNRNPF: located in, TAS PMID:7499401
- ZNF536: is active in, IBA | located in, EXP PMID:19398580; IEA
- MAPT: located in, TAS (part of neuron; part of brain; part of somatodendritic compartment) PMID:28386764; ISS (existence overlaps cellular response to heat; existence overlaps protein dephosphorylation; part of cerebral cortex neuron; existence overlaps cellular response to hydrogen peroxide; existence overlaps protein dephosphorylation)
- HNRNPC: is active in, IBA | located in, IDA PMID:11687588; HDA (part of sperm) PMID:21630459; IDA PMID:22720776; EXP PMID:37599448; 1 more
- MLXIPL: is active in, IBA | located in, NAS PMID:10780788; NAS PMID:17148476; ISS; IEA; 1 more
- CRTC2: is active in, IBA | located in, EXP PMID:15589160; IEA
- RRM2 (ribonucleotide reductase regulatory subunit M2): is active in, IDA PMID:22632967 | located in, IDA PMID:12615712; IEA
- ESCO2: is active in, IBA | located in, EXP PMID:15958495; IEA
- FRAT1: located in, IDA PMID:12223487
- SRY: is active in, IBA | located in, NAS PMID:1425584; EXP PMID:15297880; EXP PMID:15746192; EXP PMID:16762365; 5 more
- DNAAF4: located in, EXP PMID:12954984; IDA PMID:16989952; IDA PMID:19423554; IEA
- CHCHD1 (coiled-coil-helix-coiled-coil-helix domain containing 1): located in, EXP PMID:15177562; IEA
- POLL: is active in, IBA | located in, EXP PMID:10887191; NAS PMID:10982892; IEA
- INCENP: is active in, IBA | located in, EXP PMID:11453556; IEA
- POLR3E: located in, EXP PMID:33335104; NAS PMID:33558764; IEA
- STAG2: is active in, IBA | located in, NAS PMID:32409525; TAS PMID:9305759; IEA
- GPBP1: is active in, IBA | located in, EXP PMID:14612417; IEA
- SNRPF: located in, EXP PMID:11574479; EXP PMID:11991638; NAS PMID:21113136; EXP PMID:26912367; 6 more
- NFE2: is active in, IBA | located in, NAS PMID:20102225; NAS PMID:23661758; TAS PMID:7774011; IEA
- MALT1: located in, IDA PMID:16123224; IEA
- PSMB8: is active in, IBA | located in, NAS PMID:33019542; IEA
- SEPTIN4: located in, NAS PMID:11146656; EXP PMID:15029247; IEA
- REXO2: located in, IDA; IDA PMID:32365187; IEA
- SF3A1: located in, IDA PMID:10882114; IDA PMID:21349847; IDA PMID:29360106; EXP PMID:30315277; 3 more
- EIF5A: located in, EXP PMID:10944119; IDA PMID:12210765; IDA PMID:17187778; EXP PMID:19379712; 3 more
- NEK3: located in, NAS PMID:7522034
- C1D: located in, EXP PMID:11801738; TAS PMID:9469821; IEA
- FERMT2: located in, IDA PMID:22699938; IEA
- SMC2: located in, IDA PMID:12589063; IEA
- AGAP2: is active in, IBA | located in, IDA PMID:14761976; TAS (part of brain) PMID:18374643; IEA
- NR2F6: is active in, IBA | located in, IDA PMID:10644740; IEA
- PIP: located in, HDA (part of sperm) PMID:21630459; IDA PMID:22720776
- TOP3B: is active in, IBA | located in, IDA PMID:23912945; TAS PMID:9786843
- CBFA2T3: is active in, IDA PMID:18456661; IBA | located in, IEA
- IK: is active in, IBA | located in, EXP PMID:24945353; IDA PMID:28781166; IEA
- DSG1: located in, IDA PMID:34368962; IEA
- PKN2: located in, IDA PMID:11356191; IEA
- ARID1B (AT-rich interaction domain 1B): located in, EXP PMID:11988099; IEA
- CDC14B: located in, IDA PMID:9367992
- FH: located in, EXP PMID:20231875; IDA PMID:20231875; EXP PMID:26237645; IDA PMID:26237645; 1 more
- NIBAN2: located in, IDA PMID:14602737
- TTLL12: located in, EXP PMID:23251473; IEA
- ESX1 (ESX homeobox 1): is active in, IBA | located in, IDA PMID:15235584; IEA
- SLC25A6 (solute carrier family 25 member 6): located in, HDA (part of sperm) PMID:21630459
- KIF14: located in, EXP PMID:16431929; IEA
- AURKA: is active in, IBA | located in, IDA PMID:20531406; TAS PMID:9153231
- CHD3: is active in, IBA | located in, EXP PMID:17626165; IDA PMID:22720776; IDA PMID:28977666; IDA PMID:33283408; 2 more
- MTMR2: located in, IDA PMID:12837694; IDA PMID:16787938
- PBX1: is active in, IBA | located in, IDA PMID:15684392; IDA PMID:18973687; IDA PMID:28270404; IEA
- PIH1D1: located in, IDA PMID:22368283; ISS; IEA
- ZNF513: is active in, IBA | located in, IDA PMID:20797688; IEA
- WDR82: located in, EXP PMID:16253997; EXP PMID:17355966; EXP PMID:20516061; IEA
- ZC3H3: is active in, IBA | located in, IDA PMID:16115198; IDA PMID:19364924; NAS PMID:35048984; ISS; 1 more
- C16orf78 (chromosome 16 open reading frame 78): located in, HDA (part of sperm) PMID:21630459
- POP1: located in, NAS PMID:30454648
- SNRNP40: located in, EXP PMID:26912367; EXP PMID:28076346; EXP PMID:28502770; EXP PMID:28781166; 7 more
- H2BC10: is active in, IBA | located in, HDA (part of sperm) PMID:21630459; IEA
- RAP1GDS1: located in, IDA PMID:12551911; IEA
- SHMT2: is active in, IEA | located in, IDA PMID:19513116; IDA PMID:24075985; IEA
- LIN52: located in, NAS PMID:22391450; NAS PMID:23842645
- HTATSF1: located in, TAS PMID:10454543; EXP PMID:15485897; NAS PMID:31744343; EXP PMID:8849451; 1 more
- APPBP2: located in, NAS PMID:11742091; IEA
- DAPK3: is active in, IBA | located in, EXP PMID:15367680; EXP PMID:15910542; EXP PMID:17126281; EXP PMID:20854903; 3 more
- NELFB (negative elongation factor complex member B): is active in, IDA PMID:11150502 | located in, EXP PMID:11739404; IDA PMID:12612062; IEA
- TPI1: located in, HDA (part of sperm) PMID:21630459
- ASF1B: is active in, IBA | located in, EXP PMID:12842904; NAS PMID:30177573; NAS PMID:35489058; IEA
- PIWIL3: is active in, IBA | located in, IDA PMID:28025795
- RPL30: located in, IDA PMID:22720776
- TMSB4X (thymosin beta 4 X-linked): located in, IDA (part of corneal epithelial cell) PMID:21343177; IEA
- S100PBP: is active in, IBA | located in, IDA PMID:15632002; IEA
- WAPL: located in, IDA PMID:17113138; IDA PMID:19696148; IEA
- COQ7: is active in, IBA | located in, IDA; EXP PMID:25961505; IDA PMID:25961505; IEA
- BRD3: is active in, IBA | located in, IDA PMID:25593309; IEA
- SUV39H1: is active in, IDA (part of trophoblast cell) PMID:30111536; IBA | located in, EXP PMID:10671371; TAS PMID:10949293; IDA PMID:18004385; EXP PMID:29170282; 1 more
- ILK: located in, IDA PMID:17420447; IEA
- POLE3: located in, TAS PMID:10801849; IEA
- PMF1: located in, NAS PMID:21633384; IEA
- PKN1: located in, IDA PMID:12514133; IEA
- RPL23A: located in, IDA PMID:9687515; IEA
- RCC2: located in, EXP PMID:23388455; IEA
- CLK3: is active in, IBA | located in, IDA PMID:9637771; IEA
- ZMIZ2: located in, IDA PMID:16051670; IEA
- PATL1: is active in, IBA | located in, EXP PMID:22090346; IEA
- TRPS1: located in, IDA PMID:12885770; IEA
- CXXC1: located in, IDA PMID:10688657; ISS; IEA
- VPS4B: located in, IDA PMID:16757520; IDA (existence overlaps mitotic interphase; existence overlaps mitotic prophase; existence overlaps metaphase) PMID:20616062
- NFIA: is active in, IBA | located in, IDA PMID:15684392; NAS PMID:7590749; IEA
- NCBP1: is active in, IBA | located in, IDA PMID:19648179; IDA PMID:26382858; IDA PMID:8069914; IDA PMID:9342333; 1 more
- DCAF6: located in, IDA PMID:15784617; IEA
- TCEAL1: located in, IDA PMID:7971997; IEA
- MACROH2A1: is active in, ISS; IBA | located in, EXP PMID:15621527; EXP PMID:15897469; HDA (part of sperm) PMID:21630459; EXP PMID:9634239; 1 more
- KDM5B (lysine demethylase 5B): is active in, IBA | located in, TAS PMID:12657635; IDA PMID:20403335; IEA
- CDK9: is active in, IDA PMID:14701750; IDA PMID:29849146; IBA | located in, IDA PMID:16109376; IDA PMID:9499409; IEA
- PARTICL: is active in, IDA PMID:25900080
- CITED4 (Cbp/p300 interacting transactivator with ED-rich tail 4): is active in, IBA | located in, EXP PMID:11744733; EXP PMID:15342390; IEA
- SKAP1: located in, EXP PMID:11909961; EXP PMID:9671755; IEA
- HMG20A: is active in, IBA | located in, NAS PMID:10773667; IEA
- KANSL3: located in, EXP PMID:20018852; IDA PMID:26243146; IEA
- ZNF317: is active in, IBA | located in, HDA (part of sperm) PMID:21630459; IEA
- PRKCD: located in, IDA PMID:15632189; IDA PMID:15774464; IDA PMID:16611985; EXP PMID:17603046; 2 more
- BRAT1: is active in, IDA PMID:39032489; IBA | located in, IDA PMID:16452482; IDA PMID:25631046; IEA
- FLCN: is active in, IBA | located in, IDA PMID:17028174; IDA PMID:18663353; IEA
- RLF: is active in, IBA | located in, IEA; ISS PMID:8545128
- TADA2A: is active in, IBA | located in, EXP PMID:22644376; TAS PMID:8552087; IEA
- MCM2: is active in, IBA | located in, IDA PMID:16899510; IDA PMID:21383955; IDA PMID:22474384; TAS PMID:8175912; 1 more
- JDP2: is active in, IBA | located in, EXP PMID:11231009; IEA
- IKBKB: located in, EXP PMID:20797629; IEA
- PHIP: is active in, IBA | located in, IDA PMID:25593309; ISS; IEA
- BCL6: located in, IDA PMID:10898795; IDA PMID:11929873; EXP PMID:22113614; IDA PMID:7795255; 1 more
- TTBK2: is active in, IBA | located in, IDA PMID:21548880; IEA
- EIF4EBP1: located in, EXP PMID:22684010; IEA
- SCAF4: is active in, IBA | located in, IDA PMID:31104839; IEA
- VDAC1: located in, HDA (part of sperm) PMID:21630459
- DCP2: located in, EXP PMID:15273322; IEA
- COMMD9: located in, EXP PMID:21778237; IEA
- PRDX6: located in, IDA PMID:16186110
- MLLT3 (MLLT3 super elongation complex subunit): located in, EXP PMID:27105114; TAS PMID:8506309; IEA
- LDB2 (LIM domain binding 2): is active in, IBA | located in, IDA PMID:9853615; IEA
- CMPK1: is active in, IBA | located in, TAS PMID:10462544; EXP PMID:11912132; IEA
- SPC24: located in, EXP PMID:14738735; EXP PMID:15561729; EXP PMID:15961401; EXP PMID:15964272; 1 more
- CALM1: is active in, IBA | located in, HDA (part of sperm) PMID:21630459
- SRCAP: is active in, IDA PMID:11522779 | located in, IDA PMID:10702287; IDA PMID:14500758; IEA
- GDF15 (growth differentiation factor 15): located in, IDA PMID:25893289
- ZCWPW1: is active in, IBA | located in, IDA PMID:20826339; ISS (part of spermatocyte); ISS (part of oocyte); ISS; 1 more

GO term: nucleus
A membrane-bounded organelle of eukaryotic cells in which chromosomes are housed and replicated. In most cells, the nucleus contains all of the cell's chromosomes except the organellar chromosomes, and is the site of RNA synthesis and processing. In some species, or in specialized cell types, RNA metabolism or DNA replication may be absent.
Identifier: GO:0005634
Synonyms: cell nucleus
Parent terms: is a intracellular membrane-bounded organelle
Child terms with annotated genes: nuclear envelope (464); nuclear microtubule (1); nuclear lumen (4327); nuclear inclusion body (12); germ cell nucleus (33); megasporocyte nucleus (2); pronucleus (16); nuclear protein-containing complex (1490)
